# Dendritic cell, Colon, Colon Cancer

Organism: Mus musculus
Source: CellMarker 2.0
Tissue: Colon
Condition: Colon Cancer

Marker genes (2):
- Cd9 (CD9 antigen): experiment (PMID 34025668)
- Cd86 (CD86 antigen): experiment (PMID 34025668)

Cell Ontology: CL:0000451
Papers: CXCL8 Associated Dendritic Cell Activation Marker Expression and Recruitment as Indicators of Favorable Outcomes in Colorectal Cancer. Frontiers in immunology 2021 (PMID 34025668)
